# Infarction middle cerebral artery

Organism: Rattus norvegicus
Source: miEAA, MNDR mature

microRNAs (215):
rno-let-7a-5p rno-let-7d-3p rno-let-7i-3p rno-miR-1-3p rno-miR-101a-3p rno-miR-103-1-5p rno-miR-103-3p rno-miR-106b-3p rno-miR-107-3p rno-miR-10a-5p rno-miR-10b-5p rno-miR-122-5p rno-miR-124-3p rno-miR-124-5p rno-miR-125b-5p rno-miR-126a-3p rno-miR-127-3p rno-miR-128-1-5p rno-miR-128-2-5p rno-miR-128-3p rno-miR-129-2-3p rno-miR-129-5p rno-miR-130a-3p rno-miR-130b-3p rno-miR-132-3p
rno-miR-133a-3p rno-miR-133b-3p rno-miR-134-5p rno-miR-135a-5p rno-miR-135b-5p rno-miR-136-3p rno-miR-136-5p rno-miR-137-3p rno-miR-138-1-3p rno-miR-138-2-3p rno-miR-138-5p rno-miR-139-5p rno-miR-140-5p rno-miR-141-3p rno-miR-143-3p rno-miR-145-5p rno-miR-146a-5p rno-miR-146b-5p rno-miR-148b-3p rno-miR-150-5p rno-miR-151-3p rno-miR-151-5p rno-miR-152-3p rno-miR-153-3p rno-miR-154-5p
rno-miR-155-3p rno-miR-155-5p rno-miR-15a-5p rno-miR-15b-5p rno-miR-16-5p rno-miR-17-5p rno-miR-181a-5p rno-miR-181b-1-3p rno-miR-181b-2-3p rno-miR-181b-5p rno-miR-181c-5p rno-miR-181d-5p rno-miR-185-5p rno-miR-186-5p rno-miR-187-3p rno-miR-18a-5p rno-miR-191a-5p rno-miR-192-5p rno-miR-194-5p rno-miR-195-3p rno-miR-195-5p rno-miR-196a-3p rno-miR-196a-5p rno-miR-196b-5p rno-miR-196c-5p
rno-miR-19a-3p rno-miR-19b-1-5p rno-miR-19b-2-5p rno-miR-19b-3p rno-miR-200a-3p rno-miR-200b-3p rno-miR-200c-3p rno-miR-203a-3p rno-miR-204-3p rno-miR-204-5p rno-miR-206-3p rno-miR-20a-3p rno-miR-20a-5p rno-miR-20b-5p rno-miR-21-3p rno-miR-21-5p rno-miR-210-3p rno-miR-211-5p rno-miR-212-3p rno-miR-214-3p rno-miR-218a-5p rno-miR-219a-5p rno-miR-22-3p rno-miR-221-3p rno-miR-222-3p
rno-miR-223-3p rno-miR-224-5p rno-miR-23a-3p rno-miR-23a-5p rno-miR-23b-3p rno-miR-24-1-5p rno-miR-24-2-5p rno-miR-24-3p rno-miR-25-3p rno-miR-25-5p rno-miR-26a-5p rno-miR-26b-3p rno-miR-26b-5p rno-miR-27a-3p rno-miR-27b-3p rno-miR-28-5p rno-miR-291a-5p rno-miR-296-3p rno-miR-296-5p rno-miR-298-5p rno-miR-299a-5p rno-miR-29a-5p rno-miR-29b-3p rno-miR-29b-5p rno-miR-29c-3p
rno-miR-29c-5p rno-miR-301a-3p rno-miR-301b-3p rno-miR-30a-5p rno-miR-30b-5p rno-miR-30c-1-3p rno-miR-30c-5p rno-miR-30d-5p rno-miR-30e-3p rno-miR-30e-5p rno-miR-31a-5p rno-miR-320-5p rno-miR-322-5p rno-miR-323-5p rno-miR-324-5p rno-miR-326-3p rno-miR-328a-3p rno-miR-329-3p rno-miR-330-5p rno-miR-331-3p rno-miR-337-3p rno-miR-338-3p rno-miR-339-5p rno-miR-342-3p rno-miR-344a-3p
rno-miR-34a-5p rno-miR-34b-5p rno-miR-34c-5p rno-miR-351-5p rno-miR-3557-5p rno-miR-361-5p rno-miR-363-5p rno-miR-369-5p rno-miR-374-5p rno-miR-375-3p rno-miR-376a-3p rno-miR-376a-5p rno-miR-377-3p rno-miR-378a-5p rno-miR-379-5p rno-miR-380-5p rno-miR-382-3p rno-miR-382-5p rno-miR-383-5p rno-miR-409a-3p rno-miR-421-5p rno-miR-423-3p rno-miR-425-5p rno-miR-433-3p rno-miR-434-3p
rno-miR-448-3p rno-miR-449a-5p rno-miR-451-5p rno-miR-483-3p rno-miR-485-5p rno-miR-487b-3p rno-miR-487b-5p rno-miR-493-3p rno-miR-494-3p rno-miR-497-5p rno-miR-500-3p rno-miR-501-5p rno-miR-503-5p rno-miR-505-3p rno-miR-532-5p rno-miR-539-5p rno-miR-540-3p rno-miR-541-5p rno-miR-542-5p rno-miR-543-3p rno-miR-543-5p rno-miR-551b-3p rno-miR-582-3p rno-miR-652-3p rno-miR-664-3p
rno-miR-672-5p rno-miR-674-5p rno-miR-743a-3p rno-miR-770-5p rno-miR-7a-5p rno-miR-874-3p rno-miR-92a-1-5p rno-miR-92a-3p rno-miR-92b-3p rno-miR-93-5p rno-miR-96-5p rno-miR-98-5p rno-miR-99a-5p rno-miR-99b-5p rno-miR-9a-5p
